Organism: Mus musculus
Source: Gene Ontology annotations
Aspect: biological process
Evidence codes: IBA biological aspect of ancestor; IC inferred by curator; IDA direct assay; IEA electronic annotation; IGI genetic interaction; IMP mutant phenotype; ISO sequence orthology; ISS sequence or structural similarity; TAS traceable author statement

Genes annotated directly (101):
- Errfi1 (ERBB receptor feedback inhibitor 1): acts upstream of or within, IDA PMID:19683494; IMP PMID:25486251
- Scnn1b (sodium channel, nonvoltage-gated 1 beta): acts upstream of or within, IMP PMID:17430990; IMP PMID:18024719
- Trpa1 (transient receptor potential cation channel, subfamily A, member 1): acts upstream of or within, IDA PMID:18272293
- Slco1b2 (solute carrier organic anion transporter family, member 1b2): acts upstream of or within, IGI with Slco1a1 (occurs in plasma) PMID:24194565; IMP PMID:24194565; IMP PMID:24613363; IMP (occurs in kidney cell) PMID:24613363; 5 more | involved in, IEA
- Bcl2 (B cell leukemia/lymphoma 2): acts upstream of or within, IDA (occurs in embryo) PMID:9098922; ISO PMID:8949945 | involved in, ISO
- Snca (synuclein, alpha): acts upstream of or within, IMP PMID:10707987
- Atp1a3 (ATPase, Na+/K+ transporting, alpha 3 polypeptide): acts upstream of or within, IMP PMID:17234593; IMP PMID:30071271
- Defa3 (defensin, alpha, 3): acts upstream of or within, IDA PMID:11248802
- Gpx1 (glutathione peroxidase 1): acts upstream of or within, IMP PMID:10915565
- Fabp1 (fatty acid binding protein 1, liver): acts upstream of or within, IMP (occurs in hepatocyte; has input Delta(9)-tetrahydrocannabinol) PMID:31110286; IMP (has input Delta(9)-tetrahydrocannabinol) PMID:31110286
- Slc1a2 (solute carrier family 1 (glial high affinity glutamate transporter), member 2): acts upstream of or within, IMP PMID:9180080; IMP (occurs in retina) PMID:9539795
- Fosl2 (fos-like antigen 2): acts upstream of or within, IDA PMID:30233597
- Abcc9 (ATP-binding cassette, sub-family C member 9): acts upstream of or within, IMP PMID:11934987; IMP PMID:18001767; IGI with Kcnj8 PMID:19166858; IMP PMID:19797704; 3 more | involved in, IEA
- Lipa (lipase A, lysosomal acid type): acts upstream of or within, IMP PMID:24370824
- Jun (Jun proto-oncogene, AP-1 transcription factor subunit): acts upstream of or within, IDA (occurs in embryo) PMID:9098922 | involved in, IEA
- Slc12a5 (solute carrier family 12, member 5): acts upstream of or within, IMP PMID:15813942
- Bdnf (brain derived neurotrophic factor): acts upstream of or within, IMP PMID:15249684
- Lingo2 (leucine rich repeat and Ig domain containing 2): acts upstream of or within, IMP (has input valproic acid) PMID:39443477
- Atraid (all-trans retinoic acid induced differentiation factor): acts upstream of or within, IMP PMID:32434850
- Card9 (caspase recruitment domain family, member 9): acts upstream of or within, IMP (occurs in peritoneal macrophage) PMID:17187069
- Gpr39 (G protein-coupled receptor 39): acts upstream of or within, IMP (occurs in amygdala) PMID:34390690; IMP (occurs in prefrontal cortex) PMID:34390690
- Rad54l (RAD54 like (S. cerevisiae)): acts upstream of or within, IMP PMID:16428451
- Lyst (lysosomal trafficking regulator): acts upstream of or within, IMP PMID:2513223
- Npas2 (neuronal PAS domain protein 2): involved in, IMP PMID:29163035
- Abcb1a (ATP-binding cassette, sub-family B member 1A): acts upstream of or within, IGI with Abcg2, Abcb1b (has input bortezomib) PMID:26792401; IMP PMID:33171190
- Slc1a3 (solute carrier family 1 (glial high affinity glutamate transporter), member 3): acts upstream of or within, IMP (occurs in retina) PMID:9539795
- Rhbdd3 (rhomboid domain containing 3): acts upstream of or within, IMP PMID:23610400
- Abcc2 (ATP-binding cassette, sub-family C member 2): acts upstream of or within, IMP PMID:33171190 | involved in, ISO
- Bloc1s3 (biogenesis of lysosomal organelles complex-1, subunit 3): acts upstream of or within, IMP PMID:2513223
- Defa2 (defensin, alpha, 2): acts upstream of or within, IDA PMID:11248802
- Slco1a1 (solute carrier organic anion transporter family, member 1a1): acts upstream of or within, IGI with Slco1b2 (occurs in plasma) PMID:24194565; IMP PMID:24194565
- Nfe2l2 (nuclear factor, erythroid derived 2, like 2): acts upstream of or within, IMP (has input sulforaphane) PMID:26454883 | involved in, IEA
- P2rx7 (purinergic receptor P2X, ligand-gated ion channel, 7): acts upstream of or within, IMP (occurs in midbrain) PMID:18082965
- Slc1a1 (solute carrier family 1 (neuronal/epithelial high affinity glutamate transporter, system Xag), member 1): acts upstream of or within, IMP (part of adult behavior) PMID:20875840; IMP (part of response to axon injury) PMID:24334055
- Gnas (GNAS complex locus): acts upstream of or within, IMP PMID:11438605
- Mmp7 (matrix metallopeptidase 7): acts upstream of or within, IMP PMID:11248802
- Rptor (regulatory associated protein of MTOR, complex 1): involved in, IMP PMID:33495318
- Rad54b (RAD54 homolog B (S. cerevisiae)): acts upstream of or within, IMP PMID:16428451
- Abcb1b (ATP-binding cassette, sub-family B member 1B): acts upstream of or within, IGI with Abcg2, Abcb1a (has input bortezomib) PMID:26792401; IDA (occurs in corpus striatum) PMID:30897286; IDA (occurs in corpus striatum; has input valproic acid) PMID:30897286 | involved in, ISO
- Sfrp1 (secreted frizzled-related protein 1): involved in, IDA PMID:19778523
- Umod (uromodulin): acts upstream of or within, IMP PMID:30007527
- Wnk4 (WNK lysine deficient protein kinase 4): involved in, IGI with Oxsr1 PMID:24039833
- Fam222a (family with sequence similarity 222, member A): acts upstream of or within, IMP (occurs in endothelial cell) PMID:37942611
- Fos (Fos proto-oncogene, AP-1 transcription factor subunit): acts upstream of or within, IDA (occurs in embryo) PMID:9098922 | involved in, IEA
- Atg5 (autophagy related 5): acts upstream of or within, IMP PMID:17450150
- Htr2a (5-hydroxytryptamine (serotonin) receptor 2A): involved in, IBA; ISO; IEA
- Slco1a6 (solute carrier organic anion transporter family, member 1a6): acts upstream of or within, IMP PMID:20644253
- Dgcr2 (DiGeorge syndrome critical region gene 2): acts upstream of or within, IDA (occurs in brain) PMID:8630060
- Abcg2 (ATP binding cassette subfamily G member 2 (Junior blood group)): acts upstream of or within, IMP (occurs in liver) PMID:15722455; IMP (occurs in bile) PMID:15722455; IMP (occurs in corneal epithelial cell) PMID:20538997; IMP PMID:25380981; 4 more
- Scn11a (sodium channel, voltage-gated, type XI, alpha): involved in, IMP PMID:25959819; IMP PMID:31534133
- Comt (catechol-O-methyltransferase): acts upstream of or within, IMP PMID:11849292; IMP PMID:17724020; IMP PMID:19139376; IMP PMID:19770404; 4 more
- Traf3ip2 (TRAF3 interacting protein 2): involved in, IMP PMID:19155511
- Ahr (aryl-hydrocarbon receptor): involved in, IDA PMID:7961644; IEA; ISO
- Fkrp (fukutin related protein): acts upstream of or within, IMP PMID:27109613; IMP PMID:29571322
- Gclc (glutamate-cysteine ligase, catalytic subunit): acts upstream of or within, IMP PMID:17189825
- Gimap6 (GTPase, IMAP family member 6): acts upstream of or within, IMP PMID:29718959
- Emx1 (empty spiracles homeobox 1): acts upstream of or within, IDA (occurs in embryo) PMID:9098922 | involved in, IEA
- Blmh (bleomycin hydrolase): acts upstream of or within, IMP PMID:10200322
- Gabrb3 (GABRB3, gamma-aminobutyric acid type A receptor subunit beta 3): acts upstream of or within, IMP PMID:16168624
- Abcc1 (ATP-binding cassette, sub-family C member 1): acts upstream of or within, IDA (has input sulforaphane) PMID:26454883; IMP PMID:30146480; ISS PMID:12516967; ISS PMID:30146480 | involved in, IMP PMID:9359705; ISO; IEA
- Ei24 (etoposide induced 2.4 mRNA): acts upstream of or within, IMP PMID:17981155
- Tigar (Trp53 induced glycolysis regulatory phosphatase): acts upstream of or within, IMP PMID:23726973
- Atp1a1 (ATPase, Na+/K+ transporting, alpha 1 polypeptide): acts upstream of or within, IMP PMID:17234593
- Defa1 (defensin, alpha 1): acts upstream of or within, IDA PMID:11248802
- Drd2 (dopamine receptor D2): acts upstream of or within, IMP PMID:16136297; IDA PMID:7549459 | involved in, ISO; IEA
- Emx2 (empty spiracles homeobox 2): acts upstream of or within, IDA (occurs in embryo) PMID:9098922 | involved in, IEA
- Slc10a4 (solute carrier family 10 (sodium/bile acid cotransporter family), member 4): acts upstream of or within, IMP PMID:23022458
- Rogdi (rogdi homolog): acts upstream of or within, IMP PMID:38172607
- Npc1 (NPC intracellular cholesterol transporter 1): acts upstream of or within, IDA PMID:10787428
- Atp4a (ATPase, H+/K+ exchanging, gastric, alpha polypeptide): acts upstream of or within, IMP PMID:1324928; IDA PMID:7762614
- Arnt2 (aryl hydrocarbon receptor nuclear translocator 2): involved in, TAS PMID:12502753
- Aldh1a1 (aldehyde dehydrogenase family 1, subfamily A1): acts upstream of or within, IDA PMID:18971422
- Oxsr1 (oxidative-stress responsive 1): involved in, IGI with Wnk4 PMID:24039833
- Prickle1 (prickle planar cell polarity protein 1): involved in, IMP PMID:21276947
- Ss18 (SS18, subunit of BAF chromatin remodeling complex): acts upstream of or within, IDA PMID:17686994
- Cntnap2 (contactin associated protein-like 2): involved in, IMP (part of social behavior; part of neuromuscular process; part of excitatory chemical synaptic transmission; occurs in pyramidal neuron) PMID:31391512; IMP (part of social behavior) PMID:32958923
- Grin2a (glutamate receptor, ionotropic, NMDA2A (epsilon 1)): acts upstream of or within, IMP PMID:14750973 | involved in, IEA
- Adam17 (a disintegrin and metallopeptidase domain 17): involved in, IMP PMID:16179345
- Smn1 (survival motor neuron 1): acts upstream of or within, IDA PMID:26792401
- Nfkbiz (nuclear factor of kappa light polypeptide gene enhancer in B cells inhibitor, zeta): involved in, IMP PMID:31622280
- Pde3a (phosphodiesterase 3A, cGMP inhibited): acts upstream of or within, IDA PMID:11420239
- Slitrk5 (SLIT and NTRK-like family, member 5): acts upstream of or within, IMP PMID:20418887
- Tcf3 (transcription factor 3): acts upstream of or within, IMP (occurs in precursor B cell) PMID:16428437
- Smtnl1 (smoothelin-like 1): acts upstream of or within, IDA (occurs in skeletal musculature) PMID:18310078
- Creb1 (cAMP responsive element binding protein 1): acts upstream of or within, IDA (occurs in embryo) PMID:9098922 | involved in, IEA
- Kcnj8 (potassium inwardly-rectifying channel, subfamily J, member 8): acts upstream of or within, IMP PMID:11984590; IMP PMID:17077304; IGI with Abcc9 PMID:19166858; IMP PMID:21984445; 3 more
- Gm15551 (predicted gene 15551): acts upstream of or within, IMP (occurs in adipocyte) PMID:35645339
- Sfrp2 (secreted frizzled-related protein 2): involved in, IDA PMID:19778523
- Slc22a12 (solute carrier family 22 (organic anion/cation transporter), member 12): involved in, ISS; ISO
- Fancb (Fanconi anemia, complementation group B): acts upstream of or within, IMP PMID:26658157
- Dmd (dystrophin, muscular dystrophy): acts upstream of or within, IMP PMID:20716577
- Kcnq2 (potassium voltage-gated channel, subfamily Q, member 2): acts upstream of or within, IDA PMID:14762142
- Fbn1 (fibrillin 1): involved in, IMP (occurs in endothelial cell) PMID:12485443
- Trp53 (transformation related protein 53): acts upstream of or within, IDA (occurs in embryo) PMID:9098922 | involved in, IEA
- Col6a1 (collagen, type VI, alpha 1): acts upstream of or within, IMP PMID:14625552; IMP PMID:19519726; IMP PMID:20716577; IMP PMID:21037586
- Drd1 (dopamine receptor D1): acts upstream of or within, IMP PMID:11251190; IDA PMID:7549459
- Gpr52 (G protein-coupled receptor 52): involved in, ISS; ISO
- Igkj1 (immunoglobulin kappa joining 1): acts upstream of or within, IDA (occurs in precursor B cell) PMID:16428437
- Sod1 (superoxide dismutase 1, soluble): acts upstream of or within, IMP (occurs in CNS neuron (sensu Vertebrata); occurs in spiral sulcus) PMID:16831125
- Ahrr (aryl-hydrocarbon receptor repressor): involved in, IC PMID:19251700; IEA
- Bloc1s6 (biogenesis of lysosomal organelles complex-1, subunit 6, pallidin): acts upstream of or within, IMP PMID:12485443

Genes annotated directly: involved in, IEA (115):
- Abca1 (ATP-binding cassette, sub-family A member 1)
- Abcc8 (ATP-binding cassette, sub-family C member 8)
- Abcd3 (ATP-binding cassette, sub-family D member 3)
- Abcg5 (ATP binding cassette subfamily G member 5)
- Abl1 (Abl proto-oncogene 1, non-receptor tyrosine kinase)
- Acacb (acetyl-Coenzyme A carboxylase beta)
- Actc1 (actin, alpha, cardiac muscle 1)
- Adipor2 (adiponectin receptor 2)
- Adora2a (adenosine A2a receptor)
- Agpat2 (1-acylglycerol-3-phosphate O-acyltransferase 2)
- Alas1 (aminolevulinic acid synthase 1)
- Amelx (amelogenin, X-linked)
- Ass1 (argininosuccinate synthetase 1)
- Avp (arginine vasopressin)
- Bak1 (BCL2-antagonist/killer 1)
- Becn1 (beclin 1, autophagy related)
- Ca9 (carbonic anhydrase 9)
- Calr (calreticulin)
- Casp3 (caspase 3)
- Cat (catalase)
- Ccl2 (C-C motif chemokine ligand 2)
- Ccl3 (C-C motif chemokine ligand 3)
- Ccnb1 (cyclin B1)
- Ccnd1 (cyclin D1)
- Cdk4 (cyclin dependent kinase 4)
- Col1a1 (collagen, type I, alpha 1)
- Cps1 (carbamoyl-phosphate synthetase 1)
- Cpt1a (carnitine palmitoyltransferase 1a, liver)
- Crh (corticotropin releasing hormone)
- Cst3 (cystatin C)
- Ctnnb1 (catenin beta 1)
- Cyba (cytochrome b-245, alpha polypeptide)
- Cyp1a1 (cytochrome P450, family 1, subfamily a, polypeptide 1)
- Dnmt3a (DNA methyltransferase 3A)
- Dusp6 (dual specificity phosphatase 6)
- Edn1 (endothelin 1)
- Eef2 (eukaryotic translation elongation factor 2)
- Eno2 (enolase 2, gamma neuronal)
- Fabp3 (fatty acid binding protein 3, muscle and heart)
- Fgf8 (fibroblast growth factor 8)
- Fosb (Fos B proto-oncogene, AP-1 transcription factor subunit)
- Foxo3 (forkhead box O3)
- Fyn (Fyn proto-oncogene, Src family tyrosine kinase)
- Fzd3 (frizzled class receptor 3)
- Gata3 (GATA binding protein 3)
- Gna12 (guanine nucleotide binding protein, alpha 12)
- Gstt1 (glutathione S-transferase, theta 1)
- Hcn2 (hyperpolarization-activated, cyclic nucleotide-gated K+ 2)
- Hdac1 (histone deacetylase 1)
- Hmgcs2 (3-hydroxy-3-methylglutaryl-Coenzyme A synthase 2)
- Hsd11b2 (hydroxysteroid 11-beta dehydrogenase 2)
- Hsp90aa1 (heat shock protein 90, alpha (cytosolic), class A member 1)
- Hspa8 (heat shock protein family A (Hsp70) member 8)
- Hspd1 (heat shock protein 1 (chaperonin))
- Igfbp2 (insulin-like growth factor binding protein 2)
- Il10 (interleukin 10)
- Itga2 (integrin alpha 2)
- Lox (lysyl oxidase)
- Lta (lymphotoxin A)
- Map1b (microtubule-associated protein 1B)
- Mcm7 (minichromosome maintenance complex component 7)
- Mdk (midkine)
- Mdm2 (MDM2 proto-oncogene)
- mt-Cytb (cytochrome b, mitochondrial)
- mt-Nd1 (NADH dehydrogenase 1, mitochondrial)
- Mthfr (methylenetetrahydrofolate reductase)
- Nkx6-1 (NK6 homeobox 1)
- Npff (neuropeptide FF-amide peptide precursor)
- Nppc (natriuretic peptide type C)
- Otc (ornithine transcarbamylase)
- Oxct1 (3-oxoacid CoA transferase 1)
- Pax4 (paired box 4)
- Pdx1 (pancreatic and duodenal homeobox 1)
- Pfas (phosphoribosylformylglycinamidine synthase (FGAR amidotransferase))
- Phb1 (prohibitin 1)
- Pms2 (PMS1 homolog2, mismatch repair system component)
- Por (cytochrome p450 oxidoreductase)
- Ppox (protoporphyrinogen oxidase)
- Ppp1r9b (protein phosphatase 1, regulatory subunit 9B)
- Prkaa1 (protein kinase, AMP-activated, alpha 1 catalytic subunit)
- Prkn (parkin RBR E3 ubiquitin protein ligase)
- Ptch1 (patched 1)
- Pth (parathyroid hormone)
- Rad51 (RAD51 recombinase)
- Ret (ret proto-oncogene)
- Rph3al (rabphilin 3A-like (without C2 domains))
- Rpp21 (ribonuclease P 21 subunit)
- Ryr2 (ryanodine receptor 2, cardiac)
- Scgb1a1 (secretoglobin, family 1A, member 1)
- Slc19a1 (solute carrier family 19 (folate transporter), member 1)
- Slc26a5 (solute carrier family 26, member 5)
- Slc6a11 (solute carrier family 6 (neurotransmitter transporter, GABA), member 11)
- Slc6a2 (solute carrier family 6 (neurotransmitter transporter, noradrenalin), member 2)
- Slc6a3 (solute carrier family 6 (neurotransmitter transporter, dopamine), member 3)
- Slc6a4 (solute carrier family 6 (neurotransmitter transporter, serotonin), member 4)
- Smpd1 (sphingomyelin phosphodiesterase 1, acid lysosomal)
- Srd5a2 (steroid 5 alpha-reductase 2)
- Srebf1 (sterol regulatory element binding transcription factor 1)
- Srr (serine racemase)
- Sst (somatostatin)
- Star (steroidogenic acute regulatory protein)
- Tbxa2r (thromboxane A2 receptor)
- Terf1 (telomeric repeat binding factor 1)
- Tgfb1 (transforming growth factor, beta 1)
- Tgif1 (TGFB-induced factor homeobox 1)
- Top1 (topoisomerase (DNA) I)
- Trp53i13 (transformation related protein 53 inducible protein 13)
- Tspo (translocator protein)
- Txnip (thioredoxin interacting protein)
- Uqcrc2 (ubiquinol cytochrome c reductase core protein 2)
- Uqcrfs1 (ubiquinol-cytochrome c reductase, Rieske iron-sulfur polypeptide 1)
- Uts2 (urotensin 2)
- Vegfc (vascular endothelial growth factor C)
- Xpc (xeroderma pigmentosum, complementation group C)
- Xpo1 (exportin 1)

Genes annotated directly: involved in, IEA; ISO (12):
Cd38, Fzd1, Gata4, Gata6, Htr2b, Kcnj11, Nfatc2, Srp68, Tent4a, Tgfbr2, Ube2b, Vav3

Genes annotated directly: involved in, ISS; IEA; ISO (4):
Gclm, Lck, Nckap1l, Ptprm

Genes annotated directly: involved in, ISO (46):
Aacs, Abcb11, Adra1a, Akr1c20, Akr1c6, Aldh3a1, Apobec1, Casp1, Cdkn2a, Cftr, Chrna3, Crot, Cyp27b1, Cyp2d26, Dnmt1, Dpyd, Drd3, Ep300, Ggh, Hadha, Hdac4, Hdac5, Hmbs, Htr2c, Igf2,
Kdr, Lct, Mgst1, Mmp9, Myo6, Ncam1, Nqo1, Pam, Pemt, Pnp, Pnp2, Prkcb, Rasa1, Ren2, Rhoa, Serpina7, Shank2, Smad1, Srd5a1, Xbp1, Ywhaz

Genes annotated directly: involved in, ISO; IEA (13):
- Kcnk3 (potassium channel, subfamily K, member 3)
- Add3 (adducin 3)
- Cybb (cytochrome b-245, beta polypeptide)
- Gabrg3 (gamma-aminobutyric acid type A receptor, subunit gamma 3)
- Ntrk1 (neurotrophic tyrosine kinase, receptor, type 1)
- Lcn2 (lipocalin 2)
- Abat (4-aminobutyrate aminotransferase)
- Hadh (hydroxyacyl-Coenzyme A dehydrogenase)
- Alad (aminolevulinate, delta-, dehydratase)
- Ren1 (renin 1 structural)
- Bche (butyrylcholinesterase)
- Sod2 (superoxide dismutase 2, mitochondrial)
- Mmp2 (matrix metallopeptidase 2)

Further genes annotated to more specific terms (180):
Aadac, Abhd10, Acaa1a, Acaa1b, Acer2, Acsl1, Adipoq, Aim2, Aip, Akap5, Akr1c12, Akr1c13, Aldh2, Ankrd1, Aox1, Aox2, Aox3, Aox4, As3mt, Asic2, Blm, Bphl, Braf, Cad, Cbr1,
Cbr1b, Ccl4, Cd69, Cers1, Crhbp, Crkl, Cryz, Cyp1a2, Cyp1b1, Cyp26a1, Cyp26b1, Cyp2a12, Cyp2a4, Cyp2a5, Cyp2ab1, Cyp2b10, Cyp2b13, Cyp2b19, Cyp2b23, Cyp2b9, Cyp2c23, Cyp2c29, Cyp2c37, Cyp2c38, Cyp2c39,
Cyp2c40, Cyp2c50, Cyp2c54, Cyp2c55, Cyp2c65, Cyp2c66, Cyp2c67, Cyp2c68, Cyp2c69, Cyp2c70, Cyp2d10, Cyp2d11, Cyp2d22, Cyp2d34, Cyp2d9, Cyp2e1, Cyp2f2, Cyp2j12, Cyp2j5, Cyp2j6, Cyp2j7, Cyp2j8, Cyp2r1, Cyp2s1, Cyp2t4,
Cyp2u1, Cyp2w1, Cyp3a11, Cyp3a16, Cyp3a41a, Cyp3a44, Cyp46a1, Cyp4b1, Cyp4f15, E2f1, Fbp1, Fmo1, Fmo2, Fmo3, Fmo4, Fmo5, Fmo6, Gas6, Gpld1, Grin1, Gsta1, Gsta2, Gsta3, Gsta4, Gsta5,
Gstm1, Gstm2, Gstm3, Gstm4, Gstm5, Gstm7, Gsto1, Gsto2, Gstp1, Gstp2, Gstp3, Guk1, Hemk2, Hnf4a, Htr1b, Il1b, Itgb3, Kcnc1, Kcne2, Kcnh2, Kcnq1, Kcnq3, Mcpt1, Mef2c, Mir7116,
Myc, Mylk, Nceh1, Nkx3-1, Nos1, Nos2, Nr1h4, Nr1i2, Nudt15, Pcna, Pde4a, Pde4b, Pon3, Ppm1e, Ppm1f, Ppp1r12a, Ppp1r14a, Prkaa2, Prkce, Prnp, Rb1, Rbbp9, Rbm22, Recql5, Rnf149,
Rora, Rorc, Serpine1, Slamf8, Slc18a2, Sox10, Sult1a1, Sult1b1, Sult1c1, Sult2a1, Sult2a2, Sult2a3, Sult2a4, Sult2a5, Sult2a6, Sult2a7, Sult2a8, Tfrc, Tpmt, Uchl1, Ugt1a1, Ugt1a6a, Ugt1a6b, Ugt2a1, Ugt2a2,
Ugt2a3, Ugt2b1, Ugt2b34, Upp2, Vkorc1

GO term: response to xenobiotic stimulus
Any process that results in a change in state or activity of a cell or an organism (in terms of movement, secretion, enzyme production, gene expression, etc.) as a result of a stimulus from a xenobiotic, a compound foreign to the organism exposed to it. It may be synthesized by another organism (like ampicilin) or it can be a synthetic chemical.
Identifier: GO:0009410
Parent terms: is a response to chemical
Child terms with annotated genes: cellular response to xenobiotic stimulus (204)
